Organism: Homo sapiens
Source: Enrichr library Rare Diseases GeneRIF ARCHS4 Predictions
Set type: genes associated with a disease
Resource: https://www.ncbi.nlm.nih.gov/gene/about-generif

Genes (200):
TWF1, ABL1, CANX, GALNT2, MPZL1, LOX, LAMB2, PXDN, CAV1, ITGB1, YAP1, TIMP2, PKD2, LAMC1, FAT1, GPR107, KIF13A, IRS1, MXRA7, TWSG1, FAM114A1, PPFIBP1, MYO1C, LTBP2, DSG2,
BCAR3, CCN2, AC090094.1, HMGA2, COL1A2, CDH11, SMARCA1, NT5E, RAB23, PVR, KIRREL1, UGGT1, RYK, SEC61A1, FKBP9, DOCK1, FRMD6, LMO7, DAG1, COL12A1, ARHGEF12, TNPO1, AMOTL1, LOXL2, AFF4,
PARVA, FZD6, CCND1, FKBP10, COL6A3, CPD, ASPH, SLC38A2, PTK7, AJUBA, LIMA1, SEPTIN10, ITGA3, MMP14, AFAP1, NDST1, IPO7, POFUT1, EVC, EHD2, NOMO1, ADAMTS12, SH3PXD2B, DDR2, CAPN2,
VCL, SH3BP4, NCKAP1, PALLD, CTNND1, TPM4, PTPRM, TRIO, EMC1, SERPINH1, FSTL1, GPX8, THBS1, CAPRIN1, ENTPD7, ITGA2, ITGAV, FBN1, CLIC4, ITGA11, JCAD, CRIM1, ACTN1, CALD1, COL5A2,
DLG1, FUBP3, ARSJ, TM9SF3, SASH1, PALM2AKAP2, RRBP1, MYO1B, POGLUT3, SH3PXD2A, APP, CREB3L2, GNG12, SEPTIN2, RCN1, ANLN, ACO1, DCBLD1, PHLDB2, LTBP1, SEC23A, MRC2, SHC1, FN1, CTNNA1,
EPHA2, CNOT12, CDC50A, SPARC, COL5A1, GALNT5, CALU, FERMT2, ANTXR1, BPNT2, COL11A1, EFEMP2, KTN1, ARHGAP29, VEGFC, EIF2AK4, FBLIM1, FNDC3B, DNAJC10, PTPN14, UACA, CLMP, COL1A1, NIBAN2, DST,
ITGB5, COL6A1, COL4A2, CKAP4, PLOD1, MARVELD1, CCN1, HEG1, CD109, TENM3, HDLBP, ATRN, GTF3C1, LRP6, LAMB1, ASCC3, MYOF, RAD23B, TEAD1, LUZP1, PLOD2, ATP2B4, CDC42BPB, WWC2, FLNB,
TMED7, SEC24D, CTHRC1, TJP1, SYDE1, YES1, KDELR2, CTNNAL1, PTPRK, KIF5B, CHST3, CAVIN1, SEPTIN11, SLC39A7, DYNC1H1, CLTC, BMP1, OSMR, BDNF, ADAM9, ACLY, LMAN1, RAI14, EXT1, TRAM2

Gene list: Exostoses multiple type 2
